Curated Gene Ontology annotations of one organism
Evidence codes: ISS sequence or structural similarity

ATP-dependent DNA/DNA annealing activity (molecular function, GO:0036310)
- TP53 (Cellular tumor antigen p53): enables, ISS

DNA binding (molecular function, GO:0003677)
- TP53: enables, ISS

DNA-binding transcription factor activity, RNA polymerase II-specific (molecular function, GO:0000981)
- MYC (Myc proto-oncogene protein): enables, ISS
- TP53: enables, ISS

E-box binding (molecular function, GO:0070888)
- MYC: enables, ISS

RNA polymerase II cis-regulatory region sequence-specific DNA binding (molecular function, GO:0000978)
- TP53: enables, ISS

copper ion binding (molecular function, GO:0005507)
- TP53: enables, ISS

molecular condensate scaffold activity (molecular function, GO:0140693)
- TP53: enables, ISS

promoter-specific chromatin binding (molecular function, GO:1990841)
- TP53: enables, ISS

protein binding (molecular function, GO:0005515)
- TGF-beta 1 (Transforming growth factor beta): enables, ISS
- CD3 gamma (CD3 gamma/delta subunit Ig-like domain-containing protein): enables, ISS

protein homodimerization activity (molecular function, GO:0042803)
- ApoA1 (Apolipoprotein A-I): enables, ISS

protein-containing complex binding (molecular function, GO:0044877)
- MYC: enables, ISS

transmembrane signaling receptor activity (molecular function, GO:0004888)
- CD3 gamma: enables, ISS

type I transforming growth factor beta receptor binding (molecular function, GO:0034713)
- TGF-beta 1: enables, ISS

type II transforming growth factor beta receptor binding (molecular function, GO:0005114)
- TGF-beta 1: enables, ISS

type III transforming growth factor beta receptor binding (molecular function, GO:0034714)
- TGF-beta 1: enables, ISS

ATP biosynthetic process (biological process, GO:0006754)
- TGF-beta 1: involved in, ISS

DNA damage response (biological process, GO:0006974)
- MYC: involved in, ISS
- TP53: involved in, ISS

G1/S transition of mitotic cell cycle (biological process, GO:0000082)
- MYC: involved in, ISS

MAPK cascade (biological process, GO:0000165)
- MYC: involved in, ISS

T-helper 17 cell lineage commitment (biological process, GO:0072540)
- IL6 (Interleukin-6): involved in, ISS

cell surface receptor signaling pathway (biological process, GO:0007166)
- CD3 gamma: involved in, ISS

cell-cell junction organization (biological process, GO:0045216)
- TGF-beta 1: involved in, ISS

cellular response to transforming growth factor beta stimulus (biological process, GO:0071560)
- TGF-beta 1: involved in, ISS

cellular senescence (biological process, GO:0090398)
- TP53: involved in, ISS

chondrocyte differentiation (biological process, GO:0002062)
- TGF-beta 1: involved in, ISS

chromatin remodeling (biological process, GO:0006338)
- MYC: involved in, ISS

chromosome organization (biological process, GO:0051276)
- MYC: involved in, ISS

circadian behavior (biological process, GO:0048512)
- TP53: involved in, ISS

entrainment of circadian clock by photoperiod (biological process, GO:0043153)
- TP53: involved in, ISS

establishment or maintenance of cell polarity (biological process, GO:0007163)
- CD3 gamma: involved in, ISS

extracellular matrix assembly (biological process, GO:0085029)
- TGF-beta 1: involved in, ISS

extrinsic apoptotic signaling pathway (biological process, GO:0097191)
- TGF-beta 1: involved in, ISS

glucose homeostasis (biological process, GO:0042593)
- IL6: involved in, ISS

hematopoietic progenitor cell differentiation (biological process, GO:0002244)
- TGF-beta 1: involved in, ISS

hepatocyte proliferation (biological process, GO:0072574)
- IL6: involved in, ISS

hyaluronan catabolic process (biological process, GO:0030214)
- TGF-beta 1: involved in, ISS

interleukin-10-mediated signaling pathway (biological process, GO:0140105)
- IL10 (Interleukin-10): involved in, ISS

interleukin-15-mediated signaling pathway (biological process, GO:0035723)
- IL15 (Interleukin-15): involved in, ISS

interleukin-6-mediated signaling pathway (biological process, GO:0070102)
- IL6: involved in, ISS

intracellular iron ion homeostasis (biological process, GO:0006879)
- MYC: involved in, ISS

liver regeneration (biological process, GO:0097421)
- IL6: involved in, ISS

necroptotic signaling pathway (biological process, GO:0097527)
- TNF (Tumor necrosis factor): involved in, ISS

negative regulation of B cell proliferation (biological process, GO:0030889)
- IL10: involved in, ISS

negative regulation of DNA-templated transcription (biological process, GO:0045892)
- TGF-beta 1: involved in, ISS
- TP53: involved in, ISS

negative regulation of blood vessel endothelial cell migration (biological process, GO:0043537)
- TGF-beta 1: involved in, ISS

negative regulation of cell cycle (biological process, GO:0045786)
- TGF-beta 1: involved in, ISS

negative regulation of cell division (biological process, GO:0051782)
- MYC: involved in, ISS

negative regulation of cell growth (biological process, GO:0030308)
- TGF-beta 1: involved in, ISS
- TP53: involved in, ISS

negative regulation of cell population proliferation (biological process, GO:0008285)
- TGF-beta 1: involved in, ISS

negative regulation of cell-cell adhesion mediated by cadherin (biological process, GO:2000048)
- TGF-beta 1: involved in, ISS

negative regulation of cytokine production involved in immune response (biological process, GO:0002719)
- IL10: involved in, ISS

negative regulation of epithelial cell proliferation (biological process, GO:0050680)
- TGF-beta 1: involved in, ISS

negative regulation of fat cell differentiation (biological process, GO:0045599)
- TGF-beta 1: involved in, ISS

negative regulation of gene expression (biological process, GO:0010629)
- TGF-beta 1: involved in, ISS

negative regulation of hyaluronan biosynthetic process (biological process, GO:1900126)
- TGF-beta 1: involved in, ISS

negative regulation of inflammatory response (biological process, GO:0050728)
- IL10: involved in, ISS

negative regulation of interleukin-6 production (biological process, GO:0032715)
- IL10: involved in, ISS

negative regulation of macrophage cytokine production (biological process, GO:0010936)
- TGF-beta 1: involved in, ISS

negative regulation of membrane protein ectodomain proteolysis (biological process, GO:0051045)
- IL10: involved in, ISS

negative regulation of monocyte differentiation (biological process, GO:0045656)
- MYC: involved in, ISS

negative regulation of myoblast differentiation (biological process, GO:0045662)
- TGF-beta 1: involved in, ISS

negative regulation of skeletal muscle tissue development (biological process, GO:0048642)
- TGF-beta 1: involved in, ISS

neutrophil activation (biological process, GO:0042119)
- IL15: involved in, ISS

nucleotide-excision repair (biological process, GO:0006289)
- TP53: involved in, ISS

oligodendrocyte apoptotic process (biological process, GO:0097252)
- TP53: involved in, ISS

phosphate-containing compound metabolic process (biological process, GO:0006796)
- TGF-beta 1: involved in, ISS

positive regulation of B cell apoptotic process (biological process, GO:0002904)
- IL10: involved in, ISS

positive regulation of DNA-templated transcription (biological process, GO:0045893)
- MYC: involved in, ISS

positive regulation of SMAD protein signal transduction (biological process, GO:0060391)
- TGF-beta 1: involved in, ISS

positive regulation of T cell proliferation (biological process, GO:0042102)
- Q9JLV4 (T-cell-specific surface glycoprotein CD28): involved in, ISS

positive regulation of apoptotic process (biological process, GO:0043065)
- TNF: involved in, ISS
- TP53: involved in, ISS

positive regulation of autophagy (biological process, GO:0010508)
- IFNG (Interferon gamma): involved in, ISS

positive regulation of blood vessel endothelial cell migration (biological process, GO:0043536)
- TGF-beta 1: involved in, ISS

positive regulation of cell migration (biological process, GO:0030335)
- TGF-beta 1: involved in, ISS

positive regulation of cell population proliferation (biological process, GO:0008284)
- TGF-beta 1: involved in, ISS

positive regulation of chemotaxis (biological process, GO:0050921)
- TGF-beta 1: involved in, ISS

positive regulation of collagen biosynthetic process (biological process, GO:0032967)
- TGF-beta 1: involved in, ISS

positive regulation of cytokine production (biological process, GO:0001819)
- IL10: involved in, ISS

positive regulation of epidermal growth factor receptor signaling pathway (biological process, GO:0045742)
- TGF-beta 1: acts upstream of, ISS

positive regulation of epithelial cell proliferation (biological process, GO:0050679)
- MYC: involved in, ISS

positive regulation of epithelial to mesenchymal transition (biological process, GO:0010718)
- TGF-beta 1: involved in, ISS

positive regulation of fibroblast migration (biological process, GO:0010763)
- TGF-beta 1: involved in, ISS

positive regulation of fibroblast proliferation (biological process, GO:0048146)
- MYC: involved in, ISS

positive regulation of interleukin-17 production (biological process, GO:0032740)
- TGF-beta 1: involved in, ISS

positive regulation of interleukin-2 production (biological process, GO:0032743)
- Q9JLV4: involved in, ISS

positive regulation of intrinsic apoptotic signaling pathway (biological process, GO:2001244)
- TP53: involved in, ISS

positive regulation of isotype switching to IgA isotypes (biological process, GO:0048298)
- TGF-beta 1: involved in, ISS

positive regulation of mitotic nuclear division (biological process, GO:0045840)
- Q9JLV4: involved in, ISS

positive regulation of peptidyl-tyrosine phosphorylation (biological process, GO:0050731)
- IL15: involved in, ISS

positive regulation of phagocytosis (biological process, GO:0050766)
- IL15: involved in, ISS

positive regulation of protein import into nucleus (biological process, GO:0042307)
- TGF-beta 1: involved in, ISS

positive regulation of protein metabolic process (biological process, GO:0051247)
- TGF-beta 1: involved in, ISS

positive regulation of protein-containing complex assembly (biological process, GO:0031334)
- TGF-beta 1: involved in, ISS

positive regulation of receptor signaling pathway via STAT (biological process, GO:1904894)
- IL6: involved in, ISS

positive regulation of superoxide anion generation (biological process, GO:0032930)
- TGF-beta 1: involved in, ISS

positive regulation of transcription by RNA polymerase II (biological process, GO:0045944)
- MYC: involved in, ISS
- TGF-beta 1: involved in, ISS
- TP53: involved in, ISS
- IL10: involved in, ISS

protein transport (biological process, GO:0015031)
- CD3 gamma: involved in, ISS

rRNA metabolic process (biological process, GO:0016072)
- MYC: acts upstream of, ISS

receptor catabolic process (biological process, GO:0032801)
- TGF-beta 1: involved in, ISS

regulation of DNA-templated transcription (biological process, GO:0006355)
- MYC: involved in, ISS

regulation of glucagon secretion (biological process, GO:0070092)
- IL6: involved in, ISS

regulation of insulin secretion (biological process, GO:0050796)
- IL6: involved in, ISS

regulation of lymphocyte apoptotic process (biological process, GO:0070228)
- CD3 gamma: involved in, ISS

regulation of somatic stem cell population maintenance (biological process, GO:1904672)
- MYC: involved in, ISS

regulation of telomere maintenance (biological process, GO:0032204)
- MYC: involved in, ISS

response to activity (biological process, GO:0014823)
- IL6: involved in, ISS

response to cholesterol (biological process, GO:0070723)
- TGF-beta 1: involved in, ISS

response to estradiol (biological process, GO:0032355)
- TGF-beta 1: involved in, ISS

response to glucocorticoid (biological process, GO:0051384)
- IL10: involved in, ISS

response to molecule of bacterial origin (biological process, GO:0002237)
- IL10: involved in, ISS

response to progesterone (biological process, GO:0032570)
- TGF-beta 1: involved in, ISS

response to wounding (biological process, GO:0009611)
- TGF-beta 1: involved in, ISS

salivary gland morphogenesis (biological process, GO:0007435)
- TGF-beta 1: involved in, ISS

transforming growth factor beta receptor signaling pathway (biological process, GO:0007179)
- TGF-beta 1: involved in, ISS

vascular endothelial growth factor production (biological process, GO:0010573)
- TNF: involved in, ISS
- IL6: involved in, ISS

blood microparticle (cellular component, GO:0072562)
- TGF-beta 1: located in, ISS

cell surface (cellular component, GO:0009986)
- TGF-beta 1: located in, ISS

centrosome (cellular component, GO:0005813)
- TP53: located in, ISS

chromosome (cellular component, GO:0005694)
- MYC: located in, ISS

cytoplasm (cellular component, GO:0005737)
- MYC: located in, ISS
- TGF-beta 1: located in, ISS
- RPL31 (Large ribosomal subunit protein eL31): located in, ISS
- TP53: located in, ISS

endoplasmic reticulum (cellular component, GO:0005783)
- TP53: located in, ISS

extracellular region (cellular component, GO:0005576)
- IL6: located in, ISS
- TGF-beta 1: located in, ISS
- IL12A (Interleukin-12 subunit alpha): located in, ISS
- ApoA1: located in, ISS
- IL10: located in, ISS

mitochondrial matrix (cellular component, GO:0005759)
- TP53: located in, ISS

mitochondrion (cellular component, GO:0005739)
- TP53: located in, ISS

nucleolus (cellular component, GO:0005730)
- MYC: located in, ISS
- TP53: located in, ISS

nucleoplasm (cellular component, GO:0005654)
- MYC: located in, ISS

nucleus (cellular component, GO:0005634)
- MYC: located in, ISS
- TGF-beta 1: located in, ISS
- TP53: located in, ISS

Organism: Marmota monax
